Organism: Homo sapiens
Source: Human Phenotype Ontology gene annotations

Genes with this phenotype in their diseases (3):
- KCNN4 (potassium calcium-activated channel subfamily N member 4): Dehydrated hereditary stomatocytosis (ORPHA:3202, occasional)
- PIEZO1 (piezo type mechanosensitive ion channel component 1 (Er blood group)): Dehydrated hereditary stomatocytosis (ORPHA:3202, occasional)
- SLC4A1 (solute carrier family 4 member 1 (Diego blood group)): Dehydrated hereditary stomatocytosis (ORPHA:3202, occasional)

Phenotype: Episodic fatigue
Intermittent and recurrent bouts of a subjective feeling of tiredness characterized by a lack of energy and motivation.
Identifier: HP:0012431
Parent terms: is a Fatigue
